Set: MP0000545 abnormal limbs/digits/tail mo
Species: Mus musculus
Database: Enrichr library MGI Mammalian Phenotype Level 3
Set type: genes associated with a phenotype

Genes (902):
917M, ABN, Acan, Acd, Acp5, Adam17, Adam22, Adamts20, Adamts5, Adamts9, Adbg1, Adip4, Aebp1, Aft, Agrn, AI848100, Aktip, Aldh1a2, Alkbh1, Alpl, Alx1, Alx3, Alx4, ANB, Ank,
Antxr1, Ap3b1, Apaf1, Apc, Apoe, Por, Arsb, Asph, Atf2, Atf4, Atg7, Atp7a, AVC2, Axd, Axin1, Bak1, Bcl2l11, Bclaf1, Bda, Bglap, Bglap2, Bgn, Blmh, Bloc1s3, Bmd5,
Bmi1, Bmp2, Bmp4, Bmp5, Bmp7, Bmper, Bmpr1a, Bmpr1b, Bntq1, BOLT, BONEQ, Bpnt2, Brca1, Brca2, Brwd3, Bswt, Bw19, C2cd3, Cacna1s, Cacnb1, Cadfar, CAL7, Calcr, Cask, Casr,
Cav1, Cbfb, Cbl, Cbs, Cby1, Ccd, Ccn2, Ccnf, Cdc7, Cdkn1a, Cdkn1c, Cdon, Cdt1, Cdx2, Celsr1, Chd7, Chkb, Chst11, Chuk, Cited2, CL, Clcn7, Clec2d, Cnn1, Col10a1,
Col11a1, Col11a2, Col1a1, Col1a2, Col2a1, Col7a1, Col9a1, Comp, CORK, Cpox, Crabp1, Crabp2, Creb3l2, Crebbp, Crim1, Crkl, crn, CRPT, Crtap, Csf1r, Csgalnact1, Csnk2a1, Cst5, CTL, Ctnna1,
Ctnnb1, Ctsk, Ctsl, CYCSP, Cyl, Cyld, Cyp26a1, Cyp26b1, Cyp27b1, D17Aus9, Dact1, Dad1, Dbf, DBLR, DDE, Ddr2, Dfp2, Dgat2, Dhcr7, Dicer1, Disp1, DJ, Dkk1, Dlg1, Dll3,
Dlx5, Dlx6, Dmd, Dmp1, dmpy, Dmrt2, Dnah11, Dnajc24, Dock7, Dot1l, Dph1, Drd2, Dse, DSK6, DSK8, Dst, Dusp6, Dvl2, Dym, Dync2h1, Dync2li1, E2f1, Ebf1, Ebf2, Eda,
Edaradd, Ednrb, Efnb1, Egfr, Egln2, Egr2, Eif2ak3, Eif3c, Elane, Elavl1, Elovl4, Elp1, En1, Epha1, Epha2, Ercc6, Errfi1, Esr1, Esr2, Etl4, Etv4, Etv5, Evc, Evx2, Ext1,
F11, Fat4, Fbn1, Fbn2, Fbxw4, Fcer1g, Fcsa1, Fcsa2, Fcsa3, Fcsa4, Fcsa5, Fcsa6, Fcsa7, Fembm1, Fembm3, Fembm4, Fembm5, Feml1, Feml2, Feml3, Feml4, Fgf10, Fgf18, Fgf23, Fgf3,
Fgf8, Fgf9, Fgfr1, Fgfr2, Fgfr3, Fgfrl1, Fgr, fh, Fign, Fkbp8, Flnb, Flvcr1, Fmgty1, Fmgty10, Fmgty11, Fmgty12, Fmgty13, Fmgty14, Fmgty2, Fmgty3, Fmgty4, Fmgty5, Fmgty6, Fmgty7, Fmgty8,
Fmgty9, Fmn1, Fmod, Fos, Fosl2, Foxc1, Fras1, Frem1, Frem2, Frs2, Fshr, Fuz, Fzd3, G3bp1, G6pc1, Gad1, Galc, Galns, Galnt3, Gas1, Gdf11, Gdf5, Gdf6, gdn, Ghr,
Ghrhr, Gja1, Gjb2, Glce, Glg1, Gli1, Gli2, Gli3, Gna11, Gnaq, Gnas, Gnpat, Gpc3, Gper1, GPG1, GPG2, GPG3, GPG4, GPG5, Grem1, Grhl2, Grhl3, Grip1, GSFALI029, GSFALI031,
GSFALI11, GSFALI13, GSFALI15, GSFALI19, GSFALI20, GSFALI23, GSFALI24, GSFALI7, GSFDCC2, GSFKTA1, GSFKTA12, GSFKTA18, GSFKTA19, GSFKTA20, GSFKTA21, GSFKTA24, GSFKTA26, GSFKTA28, GSFKTA29, GSFKTA30, GSFKTA31, GSFKTA32, GSFKTA33, GSFKTA35, GSFKTA36,
GSFKTA38, GSFKTA39, GSFKTA5, GSFSCO7, GSFWBS1, GSFWT, Gsn, Gsx1, Gulo, Gusb, Gy, H19, H1f2, H2-T3, Hand1, Hand2, Hapln1, Has2, Hbb-b1, Hck, Hcst, Hdac4, HDLK, Hells, Hes7,
Hexa, Hfe, Hhat, Hic1, Hif1a, Hivep3, Hmga2, Hoxa10, Hoxa11, Hoxa13, Hoxa9, Hoxb13, Hoxc10, Hoxc13, Hoxc8, Hoxd10, Hoxd11, Hoxd12, Hoxd13, Hoxd9, Hpdty, Hps1, Hps5, Hs2st1, Hs6st1,
Hspg2, Hus1, HXD, HXL, HXL2, Ibsp, Ids, Idua, Ift122, Ift172, Ift57, Ift88, Igf1, Igf1sl1, Igf2bp1, Igf2r, Igfals, Ihh, Il10, Il6st, Ilk, INAD, Inpp5e, Intu, Irak3,
Irf6, Irs1, Itga10, Itga3, Itgb1, Itgb1bp1, Itgb2, Jag2, Jdp2, jg, Jsr, jt, Junb, Kat6a, Kif3a, Kif7, Kit, kkt, Klf10, Kmt2a, KNK, Kntc1, Kras, Kremen1, Krt10,
Krt2, Krt5, KW, L11JUS48, Lama5, Lamc2, Lasp1, Lbr, Lbx1, Lep, Lfng, Lgals3, Lgi4, lgl, Lifr, Lmblgq1, Lmblgq2, Lmblgq3, Lmblgq4, Lmblgq5, Lmblgq6, Lmbr1, Lmf1, Lmna, Lmx1a,
Lmx1b, Lrig1, Lrp4, Lrp5, Lrp6, Lta, Ltbp3, LXL2, Lyst, M10.17.7DJBA, M14104ASR, M2.8.3DJBA, M251ASP, M5.37.5DJBA, M5SAPC, M6.5.5DJBA, Map1b, Map3k4, Map3k7, Map4k4, Mastl, Matn1, Matn3, Mbtps1, Mc1r,
Mc3r, Mcoln3, Mdfi, Mdm2, mea, Mecom, Med1, Med12, Med31, Mef2c, Megf8, Meox1, Meox2, Mesp2, Met, Mgp, Mib1, Mir140, Mitf, Mks1, Mmp13, Mmp14, Mmp16, Mmp9, Mgat1,
Mohg5, Mohg6, Mohg7, Mohg8, Msgn1, Mskt1, Mskt2, Mskt3, Mskt4, Mskt5, Mskt6, Mskt7, Mskt8, Mskt9, Mstn, Msx1, Msx2, Mt1, Mtf2, Mthfr, Mtmr2, Mv, Mycn, Myo5a, n-TUtca2,
Nab1, Nbr1, Ncdn, Ncoa6, Ndc1, Ndfip1, Nf1, Nfatc1, Nfix, Nfkb1, Ngfr, Nipbl, Nkx3-1, Nkx3-2, Nog, Nos3, Noto, Nppc, Npr2, Npr3, Nsdhl, Ntrk1, NUR47, Lnpk, Obsty1,
ocd, Ocln, Ofd1, P2rx7, P3h1, Pa2g4, Palb2, Papss2, Pard3, Pax1, Pax3, Pax9, Pbwg1.4, Pbx1, Pcnt, Pcolce, Pcsk5, Pdgfra, Pdpk1, Pds5b, pf, Pfn1, Ggt1, PGLT, PGTR,
Phc1, Phex, Phgdh, Pip4k2b, Pitx1, Pkdcc, Plagl1, Plcb1, Plcg2, Plxna1, Ccn3, Plxnb2, Plxnd1, pma, Poc1a, Pofut1, Postn, PPD, Prcp, Prdm1, Prg4, Prkcd, Pkd1, Prkd3, Prkg2, Prrx1,
Psen1, Pstc6, Pstpip2, Ptch1, Pten, Pth1r, Pthlh, Ptk2, Ptk7, Ptpn6, Ptpn9, Ptprc, Ptpre, Qd, Qki, Rab23, Rac1, Rad51d, Rafar, Rafar2, Rai1, Rara, RAZ, Rbl1, Rbl2,
Rdh10, Recql4, Rela, Ret, Rfng, Rgs10, RGSC103, RGSC1039, RGSC1091, RGSC116, RGSC1256, RGSC1350, RGSC141, RGSC1461, RGSC150, RGSC1520, RGSC1571, RGSC1590, RGSC1683, RGSC183, RGSC194, RGSC207, RGSC216, RGSC241, RGSC269,
RGSC301, RGSC320, RGSC362, RGSC366A, RGSC372, RGSC387, RGSC394, RGSC396, RGSC398, RGSC431, RGSC444, RGSC45, RGSC473, RGSC493, RGSC510, RGSC515, RGSC525, RGSC526, RGSC570, RGSC602, RGSC63, RGSC662, RGSC713, RGSC715, RGSC736,
RGSC755, RGSC767, RGSC803, RGSC811, RGSC881, RGSC890, RGSC990, Ripk4, Ripply2, Ror2, Ror1, Rpgrip1l, Rpl24, Rpl38, Rpl5, Rps19, Rps20, Rps6ka3, Rps7, RSND, Rspo2, RU2L, Runx2, Rxra, Ryk, Ryr1,
S1pr1, Sall1, Sall4, Satb2, Sc5d, scb, Scd2, Scrib, Scx, Selenop, Sfn, Sfrp1, Sfrp2, Sp5, Sh3bp2, Shb, Shh, SHMU, Shox2, Sig, Sirt1, Six1, SKA12, SKA13, SKA18,
SKA19, SKA20, SKA21, SKA22, SKA24, Ska3, SKA4, SKA5, SKA6, SKA7, SKA8, SKA9, SKC15, SKC3, SKC39, SKC43, Ski, Skl1, Skl2, Skl3, Skl4, Skl5, Skl6, Skl7, Skull13,
Slc13a1, Slc26a2, Slc30a5, Slc34a1, Slc35d1, Slc37a4, Slc39a13, Slc39a2, Slc6a3, Smad3, Smarca4, smc, Smn1, Smo, Smpd3, Smurf1, Snap25, SNDY1, sno, SNOL, Socs2, Sost, Sox11, Sox5, Sox8,
Sox9, Sp3, Sp6, Sp7, Sp8, Spred1, Spred2, Spry2, Spry4, Src, srn, Ssbp3, Ssq, St13, Stat1, stb, Stk3, stm, Sulf1, Sumf1, Surf1, Syk, Tacc3, Taf4, Tailaq1,
Tailaq2, Tailaq3, Tailaq4, Tailq1, Tailq2, Tailq3, Tailq4, Tailq5, Tailq6, Tailq7, Tailq8, Tal, TBA, Tbc1d32, Tbx15, Tbx2, Tbx3, Tbx4, Tbx5, Tbx6, Tbxas1, Tcea1, Tcf15, tch, Tcirg1,
Tenm4, Terc, Tfap2a, Tfap2b, Tfpi, Tgfb2, Tgfbr3, Tgif1, Thbs1, Thbs2, Thbs3, Thra, Thrb, Tht, Tks, Tle5, Tlln, Tm7sf2, Tmed2, TMGC15, TMGC16, TMGC17, TMGC28, TMGC33, Tmpo,
Tnf, Tnfrsf11a, Tnfrsf11b, Tnfsf11, Tns3, Traf4, Traf6, Trip11, Trip13, Trp63, Trps1, Trpv5, Tsv, Ttc21b, Ttc7, Tulp3, Twist1, Twist2, TWL, Twsg1, Tyro3, TZ, Uchl1, Usf2, UWL,
Vangl1, Vangl2, Vcl, Vdr, Vegfa, Vhl, VOS, VSD, VTL, VTL2, Whto, Wnt3, Wnt3a, Wnt4, Wnt5a, Wnt7a, Wnt9a, XMO4, Xpl, Xrcc2, Zbtb16, Zeb1, Zic2, Zic3, Zmpste24
